Organism: Danio rerio
Source: FishEnrichr library GO Biological Process 2018
Set type: genes annotated to a Gene Ontology biological process

Genes (9):
ca5a klhl3 nr3c1 oxt pck1 prl slc26a3.1 slc26a4 slc26a6.1

Set: ion homeostasis (GO:0050801)
